# mitochondrial large ribosomal subunit

Organism: Homo sapiens
Source: Harmonizome dataset COMPARTMENTS Text-mining Protein Localization Evidence Scores
Set type: cellular component
Association: protein-cellular component associations from automated text-mining of biomedical literature
Measurement: association by text-mining

The larger of the two subunits of a mitochondrial ribosome. Two sites on the ribosomal large subunit are involved in translation: the aminoacyl site (A site) and peptidyl site (P site). (Gene Ontology, GO_0005762)

Genes (7):
MALSU1, RIDA, MRPL16, DDX47, ACTB, ACTG1, HSP90AA1
